# mmu-miR-6979-5p

Organism: Mus musculus
Source: DIANA-TarBase v9

Targets supported by HITS-CLIP (27):
Actl6a, Arhgef6, Atosb, Cdca8, Cpeb2, Cwf19l1, Diaph1, Eng, Fasn, Fus, Gm49378, H3f3b, Itgb3, Ncor1, Orc3, Prrc2c, Pwp2, Rasgrp1, Rnf187, Socs1, Tm9sf1, Tuba4a, Wdfy2, Zfp106, Zfp598,
Zfx, Zmiz1
